Organism: Homo sapiens
Source: ChEA3 tissue library, ovary
Content: genes co-expressed with the factor in samples of this tissue

Co-expressed genes (300):
SLK, MFAP3L, IBTK, EML1, DNM1L, TMEM117, RP11-295P22.2, ADNP2, DHRS2, TLCD4-RWDD3, RP11-235D19.4, CPSF4L, MIB1, CLTC, TLCD4, RWDD4, ERBB2, ZBED10P, FLNA, DENND5B, FGF2, AP3S1, TTBK2, RP11-717K11.2, TMED7-TICAM2,
KLHL11, USP47, GNG12, EIF2AK4, FECH, CTD-2287O16.3, H1-6, BRD7, RHBDL3, SYT16, CTC-352P4.1, HCG4P3, STRADB, AGPS, VCP, RP11-447G11.1, CCDC68, BLTP3B, ARHGEF12, SNX9, NF2, IGKV1OR-2, CFAP97, RP11-1365D11.1, GALNT7,
DPY19L1, MAPK6, OR52Q1P, RIOX1, ICMT, RP11-21I4.2, AFG2A, ACSL3, RHOT1, DST, ABHD3, VN2R19P, CLMP, HABP4, CNTF, MANSC4, RP11-540B6.3, OR13Z3P, MBTPS1, AC078899.3, FBXO36P1, MTMR9, UHMK1, RPS7P9, RPL7L1P10,
KIF13A, AP000350.6, RP11-337C18.4, MELK, RP11-123C21.3, DHX32, IFNWP19, RP11-126F18.2, RP4-595K12.2, H2BC14, PPP1R1AP2, KB-1572G7.4, PXT1, RP11-885B4.2, CTC-232H10.1, ALMS1P1, BX842568.2, RP11-338N12.1, OR4Q1P, SOCS6, OR2H5P, AC025263.3, NCAPGP2, EZHIP, PTP4A1P6,
TAAR4P, RP1-290I10.2, AC009474.1, OR5AC4P, IGHV3-57, ZKSCAN8P2, HMGB3P14, RP5-1025A1.2, RP11-378I6.2, RP11-428P16.3, YAP1P1, SUCLA2P3, SSX4, SSX4B, OR10G7, ZFYVE9, C18orf54, AC092570.1, AC012493.1, YES1, RP11-131J4.12, RP11-728C8.1, ST13P10, RP11-359H3.1, USP7,
RP4-792G4.3, ZNF726, GALNT1, ELOCP2, OSBPL9P2, CEP78, RP11-745I13.1, RP11-526D8.11, UGT1A13P, RP11-325L12.5, HDAC8, VENTXP4, FAM169A, PRKAR1A, ZDHHC2, ZNF569, RPS4XP19, CAPRIN2, SLC71A2, C19orf18, GNAI3, RP11-27I1.4, CAB39, MTRF1L, ULBP1,
KIF18BP1, MAPK1, TRAPPC10, RHOQP2, RP1-276J11.3, RP11-697E23.1, TCP1, RARS1P1, RP11-382A20.3, ZFP69, CD1A, YARS2, RP11-244K5.6, IGHV3OR16-6, MTATP6P31, BEND6, RP11-170N16.2, VN1R84P, OR13Z2P, ALCAM, MTND6P19, KTN1, NTN4, ZFP91, TRAK2,
RP11-395G17.1, RP11-175P19.2, SPTLC1, RP11-570J4.1, RP13-225O21.5, AC103563.7, BNIP3P26, RPAP3, ATP10D, TUBAL3, SMC2, KNL1, PTAR1, RP11-445O16.2, RPL5P20, SMARCE1, KLHL42, MCHR2, GS1-165B14.2, CDC27, ANO6, CDCA2, SLC25A36P1, OR4A1P, BCLAF1,
CTD-2561J22.3, SACS, ALS2, GYG1P2, PCM1, VPS26AP1, BMAL2, GALNT10, TMOD4, F2R, ECD, ITGB1, RAP1GDS1, AP1S2, SNX6P1, RP11-21I4.3, ING2, KB-1396H2.2, WAPL, LIN54, WWC2, ATG12, SH3GL3, NSMCE4A, MAP3K4,
RP11-56M3.1, PNMA1, ZDBF2, GPAT3, CTC-479C5.11, DCLRE1A, MTND1P35, AGPAT4, MAP2K4, NCBP1, ROCK2, RP11-857B24.2, REEP3, TRAPPC11, MIEN1, FAM199X, RESF1, ZFP90, TOP2A, MAP6, WASHC4, TRAPPC8, CDK17, HCG4, RP11-420K14.2,
LIX1L, RFESDP1, OSBPL8, RP11-278C7.2, FAT1, IARS1, ZNF582, AGTPBP1, PSMD1, ENOPH1, KPNB1, ZDHHC7, MFF, ATP11B, TEF, HINT2P1, RP11-1217F2.21, INVS, RP11-339A11.1, PDK3, MTCL1, VN1R90P, CXADRP1, SPDL1, MRPL45P1,
CPXCR1, CERS2, HAPSTR1, AMFR, SPANXC, GAS2L3, RNF217, ZRANB1, CBX1, C6orf120, ERBIN, RP5-837I24.1, SPIN1, ATP5PBP5, MRPL49P2, TOMM20P2, PABPC1L2A, ZSCAN29, UBR1, COPB1, ZNF680P1, CTD-3018O17.6, SPAG9, ZNF299P, ABCD3

Transcription factor: ATMIN (ATM interactor)
